GO term: positive regulation of apoptotic signaling pathway
Species: Homo sapiens
Database: Gene Ontology annotations
Description: Any process that activates or increases the frequency, rate or extent of apoptotic signaling pathway.
Identifier: GO:2001235
Synonyms: positive regulation of apoptotic signalling pathway
Parent terms: is a positive regulation of signal transduction; is a positive regulation of apoptotic process; is a regulation of apoptotic signaling pathway
Regulates: positively regulates apoptotic signaling pathway
Child terms with annotated genes: positive regulation of extrinsic apoptotic signaling pathway (43); positive regulation of intrinsic apoptotic signaling pathway (51)
Aspect: biological process
Evidence codes: IBA biological aspect of ancestor; IDA direct assay; IEA electronic annotation; IMP mutant phenotype; ISS sequence or structural similarity; NAS non-traceable author statement

Genes annotated directly (19):
- CRADD (CARD and death domain containing adaptor protein): involved in, IBA
- DAB2IP (DAB2 interacting protein): involved in, IDA PMID:19903888
- FAS (Fas cell surface death receptor): involved in, IMP PMID:11096076
- IFNB1 (interferon beta 1): involved in, IDA PMID:10918594; IDA PMID:11337497
- ING5 (inhibitor of growth family member 5): involved in, IBA
- MIR210 (microRNA 210): involved in, ISS (occurs in sensory neuron of dorsal root ganglion)
- MIR26B (microRNA 26b): acts upstream of, ISS (has input UniProtKB:Q9JHX4; occurs in cerebral cortex neuron; has input UniProtKB:Q9EPV5; occurs in cerebral cortex neuron; has input UniProtKB:D3ZTD1) PMID:24027266
- MIR449A (microRNA 449a): involved in, IDA PMID:25487955
- PML (PML nuclear body scaffold): involved in, IEA
- PPARG (peroxisome proliferator activated receptor gamma): involved in, IDA PMID:18293083
- RPS3 (ribosomal protein S3): involved in, IDA PMID:14988002; IBA
- SP1 (Sp1 transcription factor): involved in, IDA PMID:18293083
- TGFBR1 (transforming growth factor beta receptor 1): involved in, IDA PMID:18758450
- TP63 (tumor protein p63): involved in, NAS PMID:24983500
- TP73 (tumor protein p73): involved in, NAS PMID:24983500
- TPD52L1 (TPD52 like 1): involved in, IDA PMID:14761963; IBA
- TRAF7 (TNF receptor associated factor 7): involved in, IMP PMID:15001576
- TRIM39 (tripartite motif containing 39): involved in, IDA PMID:19100260; IBA
- WNT5A (Wnt family member 5A): involved in, ISS (occurs in cerebral cortex neuron); IEA

Complexes and other annotated entities (1):
- TP63-TP73, transcription regulatory complex: involved in, NAS PMID:24983500

Further genes annotated to more specific terms (89):
- SFPQ (splicing factor proline and glutamine rich)
- FBXW7 (F-box and WD repeat domain containing 7)
- GPER1 (G protein-coupled estrogen receptor 1)
- SIRT1 (sirtuin 1)
- HTRA2 (HtrA serine peptidase 2)
- INHBA (inhibin subunit beta A)
- PMAIP1 (phorbol-12-myristate-13-acetate-induced protein 1)
- MCL1 (MCL1 apoptosis regulator, BCL2 family member)
- AGT (angiotensinogen)
- RNF183 (ring finger protein 183)
- RPS7 (ribosomal protein S7)
- APP (amyloid beta precursor protein)
- NUPR1 (nuclear protein 1, transcriptional regulator)
- WWOX (WW domain containing oxidoreductase)
- CYLD (CYLD lysine 63 deubiquitinase)
- BID (BH3 interacting domain death agonist)
- NACC2 (NACC family member 2)
- SFRP1 (secreted frizzled related protein 1)
- PAK2 (p21 (RAC1) activated kinase 2)
- TNFRSF12A (TNF receptor superfamily member 12A)
- AGTR2 (angiotensin II receptor type 2)
- MSX1 (msh homeobox 1)
- FADD (Fas associated via death domain)
- SEPTIN4 (septin 4)
- S100A9 (S100 calcium binding protein A9)
- BCL10 (BCL10 immune signaling adaptor)
- FIS1 (fission, mitochondrial 1)
- BBC3 (BCL2 binding component 3)
- MYC (MYC proto-oncogene, bHLH transcription factor)
- MMP2 (matrix metallopeptidase 2)
- BCAP31 (B cell receptor associated protein 31)
- MIR186 (microRNA 186)
- TLR4 (toll like receptor 4)
- PDCD5 (programmed cell death 5)
- STYXL1 (serine/threonine/tyrosine interacting like 1)
- MIR27B (microRNA 27b)
- TLR6 (toll like receptor 6)
- ATF3 (activating transcription factor 3)
- DEDD2 (death effector domain containing 2)
- FASLG (Fas ligand)
- TNF (tumor necrosis factor)
- RPL26 (ribosomal protein L26)
- LCK (LCK proto-oncogene, Src family tyrosine kinase)
- EIF5A (eukaryotic translation initiation factor 5A)
- CAV1 (caveolin 1)
- ITM2C (integral membrane protein 2C)
- UNQ5830/PRO19650/PRO19816
- MIR16-1 (microRNA 16-1)
- PPP2R1B (protein phosphatase 2 scaffold subunit Abeta)
- TNFSF10 (TNF superfamily member 10)
- TP53BP1 (tumor protein p53 binding protein 1)
- ADCY10 (adenylate cyclase 10)
- TP53 (tumor protein p53)
- UBB (ubiquitin B)
- TNFSF11 (TNF superfamily member 11)
- SIAH1 (siah E3 ubiquitin protein ligase 1)
- TNFSF14 (TNF superfamily member 14)
- LTBR (lymphotoxin beta receptor)
- MIR15A (microRNA 15a)
- BECN1 (beclin 1)
- GSDME (gasdermin E)
- NKX3-1 (NK3 homeobox 1)
- LTA (lymphotoxin alpha)
- BCL2L14 (BCL2 like 14)
- THBS1 (thrombospondin 1)
- BOK (BCL2 family apoptosis regulator BOK)
- NHERF1 (NHERF family PDZ scaffold protein 1)
- BCLAF1 (BCL2 associated transcription factor 1)
- FBH1 (F-box DNA helicase 1)
- LTB (lymphotoxin beta)
- S100A8 (S100 calcium binding protein A8)
- RET (ret proto-oncogene)
- G0S2 (G0/G1 switch 2)
- TNFSF15 (TNF superfamily member 15)
- TRAF2 (TNF receptor associated factor 2)
- TAF6 (TATA-box binding protein associated factor 6)
- CLU (clusterin)
- SOD1 (superoxide dismutase 1)
- BAX (BCL2 associated X, apoptosis regulator)
- NCK1 (NCK adaptor protein 1)
- TNFSF12 (TNF superfamily member 12)
- VNN1 (vanin 1)
- BCL2L11 (BCL2 like 11)
- NCK2 (NCK adaptor protein 2)
- RIPK1 (receptor interacting serine/threonine kinase 1)
- CD40LG (CD40 ligand)
- PYCARD (PYD and CARD domain containing)
- HYAL2 (hyaluronidase 2)
- DDIT3 (DNA damage inducible transcript 3)
